Organism: Drosophila melanogaster
Source: Gene Ontology annotations
Aspect: cellular component
Evidence codes: IBA biological aspect of ancestor; IEA electronic annotation

Genes annotated directly (3):
- CG4364 (uncharacterized protein): part of, IEA
- CG5033 (uncharacterized protein): part of, IBA; IEA
- CG6724 (uncharacterized protein): part of, IEA

Genes annotated directly: part of, IBA (13):
- CG1542 (uncharacterized protein)
- CG18178 (uncharacterized protein)
- CG32344 (uncharacterized protein)
- CG32409 (uncharacterized protein)
- CG6712 (uncharacterized protein)
- CG6769 (uncharacterized protein)
- CG7006 (uncharacterized protein)
- CG8939 (uncharacterized protein)
- Ip259 (Intronic Protein 259)
- l(2)k09848 (lethal (2) k09848)
- ppan (peter pan)
- Rbm13 (RNA-binding motif protein 13)
- RpLP0-like (Ribosomal protein LP0-like)

Further genes annotated to more specific terms (3):
- Noc1 (Nucleolar complex protein 1)
- Noc2 (Nucleolar complex protein 2)
- Noc3 (Nucleolar complex protein 3)

GO term: preribosome, large subunit precursor
A preribosomal complex consisting of 27SA, 27SB, and/or 7S pre-rRNA, 5S rRNA, ribosomal proteins including late-associating large subunit proteins, and associated proteins; a precursor of the eukaryotic cytoplasmic large ribosomal subunit.
Identifier: GO:0030687
Parent terms: is a preribosome
Child terms with annotated genes: Noc1p-Noc2p complex (2); Noc2p-Noc3p complex (2)
